Set: Dull intelligence
Species: Homo sapiens
Database: Enrichr library DisGeNET
Set type: genes associated with a disease
Resource: https://www.disgenet.org

Genes (946):
AAAS, AASS, ABCA4, ABCC8, ABHD5, ACAT1, ACD, ACSL4, ACTA2, ACTB, ACTG1, ADAMTS3, ADAT3, ADGRG1, ADNP, ADSL, AFF2, AFF4, AFG2A, AGA, AGBL5, AGPAT2, AGTR2, AHCY, AHDC1,
AHI1, AHSG, AIFM1, AKT1, AKT3, ALDH18A1, ALDH3A2, ALDH4A1, ALDH5A1, ALDH7A1, ALDOB, ALG13, ALG2, ALOX12B, ALOXE3, ALX1, ALX3, AMMECR1, AMT, ANK1, ANK3, ANKRD11, AP1S1, AP5Z1, APC2,
APP, AQP2, ARCN1, ARFGEF2, ARG1, ARHGAP31, ARHGDIA, ARHGEF18, ARHGEF6, ARID1A, ARID1B, ARID2, ARL13B, ARL2BP, ARL6, ARMC9, ARSA, ARX, ASAH1, ASCL1, ASL, ASPA, ASPM, ASS1, ASXL2,
ATAD3A, ATP1A2, ATP1A3, ATP5F1E, ATP6AP2, ATP6V0A2, ATP7A, ATP7B, ATP8A2, ATR, ATRIP, ATRX, AUTS2, AVPR2, B3GALNT2, B3GLCT, B4GAT1, B9D1, BAZ1B, BBIP1, BBS1, BBS10, BBS12, BBS2, BBS4,
BBS5, BBS7, BBS9, BCAP31, BCKDHA, BCKDHB, BCKDK, BCL11A, BCL11B, BCOR, BCR, BCS1L, BDNF, BEST1, BRAF, BRCA2, BRF1, BRIP1, BRPF1, BSCL2, BSND, BUB1, BUB1B, BUB3, C12orf57,
C2CD3, CA2, CA4, CA8, CANT1, CASK, CAV1, CBS, CC2D2A, CCBE1, CCDC22, CCDC88C, CD96, CDCA7, CDH15, CDH23, CDHR1, CDK13, CDK6, CDKL5, CENPE, CEP104, CEP120, CEP152, CEP290,
CEP41, CEP57, CEP63, CERKL, CERS1, CERT1, CFAP418, CHAMP1, CHD2, CHD4, CHD7, CHKB, CHMP1A, CHRNA7, CIB2, CIT, CKAP2L, CLCN4, CLCNKA, CLCNKB, CLIP2, CLN3, CLN5, CLN8, CLPB,
CLRN1, CNGA1, CNGB1, CNKSR2, CNNM2, CNTNAP2, COA5, COA7, COA8, COG5, COG6, COG8, COL3A1, COL4A1, COLEC10, COLEC11, COQ2, COX10, COX14, COX15, COX20, COX6B1, CPAP, CPLANE1, CPS1,
CRADD, CRB1, CREBBP, CRKL, CRPPA, CRX, CSNK2A1, CSPP1, CTCF, CTDP1, CTNNB1, CTSA, CUL4B, CWC27, CWF19L1, CYB5R3, CYP24A1, CYP27A1, D2HGDH, DAG1, DBT, DCAF17, DCHS1, DCX, DDHD2,
DDX11, DDX3X, DDX59, DEAF1, DGCR2, DGCR6, DGCR8, DHCR24, DHCR7, DHDDS, DIP2B, DIS3L2, DKC1, DLG3, DMD, DMXL2, DNA2, DNAJC19, DNAJC21, DNAJC6, DNM1, DNMT3A, DNMT3B, DOCK8, DPAGT1,
DPH1, DPP6, DPYD, DPYS, DUOX2, DUOXA2, DVL1, DYM, DYNC1H1, EBF3, EBP, EDC3, EED, EEF1A2, EFL1, EFNB1, EFTUD2, EHMT1, EIF2AK3, EIF2S3, ELN, EMC1, ENTPD1, EP300, EPG5,
ERCC2, ERCC3, ERCC4, ERCC5, ERCC6, ERCC8, ESCO2, ESS2, ETHE1, EXT1, EXTL3, EYA1, EYS, EZH2, FA2H, FAM161A, FAM20A, FANCA, FANCB, FANCC, FANCD2, FANCE, FANCF, FANCG, FANCI,
FANCL, FANCM, FAR1, FASTKD2, FAT4, FBN1, FBXO31, FGD1, FGFR1, FGFR2, FGFR3, FKRP, FKTN, FLI1, FLII, FLNA, FLNB, FMN2, FOLR1, FOS, FOXE1, FOXG1, FOXI1, FOXP1, FOXRED1,
FRAS1, FREM2, FRG1, FRMD4A, FRMPD4, FRRS1L, FSCN2, FTCD, FTSJ1, FUCA1, GABBR2, GABRA1, GABRB3, GABRD, GAD1, GALE, GALT, GAMT, GAN, GATA1, GATA6, GATM, GBE1, GCK, GCSH,
GDI1, GGT1, GJA1, GJA5, GJA8, GK, GLB1, GLDC, GLUD1, GLYCTK, GMPPA, GMPPB, GNAQ, GNAS, GNB1, GNB5, GNPAT, GNPTAB, GNS, GORAB, GPI, GPR88, GPT2, GRIA3, GRIK2,
GRIN1, GRIN2B, GRIP1, GRM1, GSS, GTF2H5, GTF2I, GTF2IRD1, GUCA1B, GUCY2D, GUSB, H1-4, HACE1, HADH, HBA1, HBA2, HCFC1, HCN1, HDAC4, HDAC8, HECW2, HELLS, HEPACAM, HERC1, HERC2,
HESX1, HGSNAT, HHAT, HIVEP2, HMGB3, HNF1A, HNF4A, HNMT, HNRNPH2, HNRNPK, HNRNPU, HPRT1, HRAS, HSD17B10, HSPG2, HUWE1, HYCC1, HYLS1, HYMAI, IARS1, IDH3B, IDUA, IFIH1, IFT140, IFT172,
IFT27, IFT74, IGBP1, IGF1, IGF1R, IKBKG, IL1RAPL1, IMPA1, IMPDH1, IMPG2, INPP5E, INPP5K, IQSEC2, ITGA7, ITGB6, ITPR1, IYD, KANK1, KANSL1, KAT6A, KAT6B, KATNIP, KCNA2, KCNAB2, KCNC3,
KCNJ1, KCNJ10, KCNJ11, KCNK9, KCNQ2, KCTD7, KDM6A, KIAA0586, KIDINS220, KIF11, KIF4A, KIFBP, KIRREL3, KIZ, KLHL15, KLHL7, KLLN, KMT2A, KMT2D, KNL1, KPTN, KRAS, KYNU, L1CAM, LAMA2,
LAMB1, LAMP2, LARGE1, LAS1L, LHX3, LHX4, LIG4, LIMK1, LINS1, LMNB2, LRAT, LRP2, LYRM7, LYST, LZTFL1, MAD2L2, MAF, MAGEL2, MAK, MAN2B1, MANBA, MAOA, MAP2K1, MAP2K2, MAPK1,
MAPK10, MASP1, MBD5, MBTPS2, MCCC1, MCCC2, MCOLN1, MCPH1, MECP2, MED12, MED23, MEGF8, MEIS2, MERTK, METTL23, MICOS13, MID2, MIR17HG, MKKS, MKS1, MLXIPL, MMACHC, MMADHC, MMUT, MOCS1,
MPDZ, MPLKIP, MT-TN, MT-TS1, MTOR, MTR, MVK, MYCN, MYMK, MYO5A, MYO7A, MYT1L, NAA10, NACC1, NAGA, NAGLU, NBN, NDST1, NDUFA10, NDUFA12, NDUFA2, NDUFA9, NDUFAF2, NDUFAF6, NDUFS3,
NDUFS4, NDUFS7, NDUFS8, NECTIN1, NEDD4L, NEK2, NEU1, NEXMIF, NF1, NFIA, NFIX, NHP2, NHS, NIPBL, NLGN4X, NONO, NOP10, NPC1, NPC2, NPHP1, NR2E3, NR2F1, NRAS, NRL, NSD1,
NSDHL, NSUN2, NT5C2, NTNG1, NTRK1, NUP62, OCRL, OFD1, OPA1, OPA3, OPHN1, ORC1, OTC, PACS1, PAFAH1B1, PAH, PAK3, PALB2, PARN, PAX1, PAX2, PAX3, PAX6, PC, PCARE,
PCCA, PCCB, PCDH15, PCDH19, PCNT, PDE10A, PDE4D, PDE6A, PDE6B, PDE6G, PDHA1, PDHX, PDP1, PET100, PEX1, PEX12, PEX2, PEX5, PEX6, PEX7, PGAP1, PGAP3, PGK1, PGM3, PHF6,
PHF8, PHGDH, PHOX2B, PIBF1, PIEZO2, PIGL, PIGN, PIGO, PIGW, PIK3CA, PLA2G6, PLAGL1, PLK4, PLP1, PLPBP, PMPCA, PNP, PNPLA6, POGZ, POLA1, POLR1C, POMGNT1, POMGNT2, POMK, POMT1,
POMT2, POR, PORCN, POU1F1, PPARG, PPM1D, PPP2R1A, PPP2R5D, PPT1, PQBP1, PRCD, PRDM16, PRKAR1A, PRMT7, PRODH, PROM1, PROP1, PRPF3, PRPF31, PRPF4, PRPF6, PRPF8, PRPH2, PRPS1, PRSS12,
PSPH, PTCH1, PTCHD1, PTDSS1, PTEN, PTRH2, PURA, PUS1, PYCR1, QDPR, RAB23, RAB39B, RAB3GAP1, RAB3GAP2, RAD50, RAD51, RAD51C, RAI1, RARB, RARS1, RB1, RBBP8, RBM28, RBM8A, RBP3,
RDH12, RECQL4, REEP6, RERE, RET, RFC2, RFT1, RFWD3, RGR, RHO, RIPK4, RLBP1, RLIM, RMRP, RNF113A, RNF125, RNF213, RNU4ATAC, ROM1, ROR2, RP1, RP2, RP9, RPE65, RPGR,
RPGRIP1L, RPS6KA3, RRM2B, RSPRY1, RTEL1, RUBCN, RXYLT1, SACS, SAG, SALL1, SAR1B, SASS6, SATB2, SBDS, SCAPER, SCN1A, SCN8A, SCO1, SDCCAG8, SDHA, SDHB, SDHC, SDHD, SEC23B, SEMA3E,
SEMA4A, SERAC1, SETBP1, SETD2, SETD5, SFXN4, SGSH, SH2B1, SHH, SHOC2, SIL1, SIN3A, SIX3, SKI, SLC12A1, SLC12A5, SLC12A6, SLC13A5, SLC16A1, SLC17A5, SLC1A4, SLC25A15, SLC26A4, SLC29A3, SLC2A1,
SLC35A3, SLC36A2, SLC39A14, SLC46A1, SLC4A4, SLC5A5, SLC6A1, SLC6A17, SLC6A19, SLC6A20, SLC6A8, SLC7A14, SLITRK6, SLX4, SMAD4, SMARCA2, SMARCA4, SMARCB1, SMARCE1, SMC1A, SMC3, SMO, SMOC1, SMPD1, SMS,
SNAP29, SNRNP200, SNRPB, SNRPN, SON, SOST, SOX10, SOX11, SOX5, SPAST, SPATA7, SPECC1L, SPG11, SPINK5, SPR, SRCAP, SRD5A3, SRP54, SSR4, STIL, STRA6, STRADA, STS, STT3A, STT3B,
STXBP1, SUMF1, SURF1, SUZ12, SYNGAP1, SYNJ1, SYP, TACO1, TAF2, TAF6, TANGO2, TAT, TBCD, TBCE, TBL1XR1, TBL2, TBR1, TBX1, TCN2, TCTN1, TCTN2, TCTN3, TDP2, TECR, TERT,
TG, THOC2, THOC6, TINF2, TKT, TMCO1, TMEM138, TMEM216, TMEM231, TMEM237, TMEM240, TMEM67, TMPRSS6, TMTC3, TNIK, TOPORS, TPO, TRAIP, TRAPPC11, TRAPPC9, TRH, TRIM32, TRIP13, TRMT10A, TRPS1,
TSC1, TSC2, TSEN15, TSHR, TSPAN7, TTC8, TTI2, TUB, TUBB, TUBB2B, TUBGCP4, TUBGCP6, TULP1, TUSC3, TWNK, UBE2A, UBE2T, UBE3A, UBE3B, UBR1, UPF3B, UQCRQ, USH1C, USH1G, USH2A,
USP27X, USP9X, VLDLR, VPS11, VPS13B, VPS53, VRK1, VWA3B, WASHC4, WASHC5, WDPCP, WDR45, WDR62, WDR73, WDR81, WFS1, WNT5A, WT1, WWOX, XPA, XRCC2, XRCC4, XYLT1, YAP1, YARS2,
YME1L1, YY1AP1, ZBTB16, ZBTB18, ZBTB20, ZBTB24, ZC3H14, ZDHHC9, ZFP57, ZFYVE26, ZIC2, ZMYND11, ZNF148, ZNF408, ZNF41, ZNF423, ZNF513, ZNF592, ZNF711, ZNF81, ZSWIM6
